Organism: Bos taurus
Source: Gene Ontology annotations
Aspect: biological process
Evidence codes: IEA electronic annotation; ISS sequence or structural similarity

Genes annotated directly (1):
- MME (membrane metalloendopeptidase): involved in, ISS; IEA

GO term: creatinine metabolic process
The chemical reactions and pathways involving creatinine, 2-amino-1,5-dihydro-1-methyl-4H-imidazol-4-one, an end product of creatine metabolism and a normal constituent of urine.
Identifier: GO:0046449
Synonyms: creatinine metabolism
Parent terms: is a lactam metabolic process
